Organism: Escherichia coli K-12
Source: Gene Ontology annotations
Aspect: molecular function
Evidence codes: IBA biological aspect of ancestor; IDA direct assay; IEA electronic annotation; IMP mutant phenotype; TAS traceable author statement

Genes annotated directly (14):
- bglH: enables, IEA; IBA
- chiP (chitooligosaccharide outer membrane channel): enables, IEA; IBA
- lamB (maltose outer membrane channel/phage lambda receptor protein): enables, IDA PMID:24412198; IEA; IBA
- nanC (N-acetylneuraminate outer membrane channel): enables, IDA PMID:15743943; IMP PMID:15743943; IBA
- ompA (outer membrane protein A): enables, IDA PMID:10636850; IDA PMID:1370823; IEA
- ompC: enables, IDA PMID:2580824; IEA; IBA
- ompF: enables, TAS PMID:2580220; IMP PMID:8702817; IEA; IBA
- ompG: enables, IMP PMID:9721282
- ompL: enables, IDA PMID:11080145; IBA
- ompN: enables, IDA PMID:9642192; IEA; IBA
- phoE: enables, IEA; IBA
- tolC (outer membrane channel TolC): enables, IDA PMID:7688606; IBA
- uidC: enables, IEA
- yddL (putative uncharacterized protein YddL): enables, IEA

Further genes annotated to more specific terms (11):
- elfC (putative fimbrial usher protein ElfC)
- fadL (long-chain fatty acid outer membrane channel/bacteriophage T2 receptor)
- fimD (type I fimbriae usher protein)
- htrE (putative fimbrial usher protein HtrE)
- sfmD (putative fimbrial usher protein SfmD)
- tsx (nucleoside-specific channel-forming protein Tsx)
- ybgQ (putative fimbrial usher protein YbgQ)
- ydeT (fimbrial usher domain-containing protein YdeT)
- yehB (putative fimbrial usher protein YehB)
- yhcD (putative fimbrial usher protein YhcD)
- yraJ (putative fimbrial usher protein YraJ)

GO term: porin activity
Enables the transfer of substances, sized less than 1000 Da, from one side of a membrane to the other. The transmembrane portions of porins consist exclusively of beta-strands which form a beta-barrel. They are found in the outer membranes of Gram-negative bacteria, mitochondria, plastids and possibly acid-fast Gram-positive bacteria.
Identifier: GO:0015288
Synonyms: porin
Parent terms: is a wide pore channel activity
Child terms with annotated genes: nucleoside-specific channel forming porin activity (1); fimbrial usher porin activity (9); oligosaccharide transporting porin activity (2); maltose transporting porin activity (2); long-chain fatty acid transporting porin activity (1)
